Organism: Rattus norvegicus
Source: SMPDB, Enrichment Map gene sets
Note: members projected from human orthologs

Genes (10):
Cyp17a1, Sult2b1, Ugt2b17, Hsd17b3, Ugt2b34l1, Hsd17b1, Sts, Srd5a1, Cyp19a1, Akr1d1

Pathway: Aromatase Deficiency
Identifier: SMP0000565
